# resistance to chemicals: decreased (ethanol) (part 3 of 3)

Organism: Saccharomyces cerevisiae S288C
Source: Saccharomyces Genome Database phenotype annotations

Genes whose perturbation gives this phenotype, continued:
- GCV3: null, systematic mutation set PMID:19054128
- ASC1: null, homozygous diploid, systematic mutation set PMID:16879425
- MON1: null, systematic mutation set PMID:19054128
- RRG8: null, systematic mutation set PMID:19054128
- FUR4: null, systematic mutation set PMID:19054128
- COQ5: null, systematic mutation set PMID:19054128
- ARP1: null, systematic mutation set PMID:19054128
- OPT2: null, systematic mutation set PMID:19633105
- FAB1: null, systematic mutation set PMID:16598687; null, homozygous diploid, systematic mutation set PMID:16879425
- PEX5: null, systematic mutation set PMID:19633105
- YGL024W: null, systematic mutation set PMID:19633105
- GCN2: null, systematic mutation set PMID:19054128
- YBR184W: null, heterozygous diploid, systematic mutation set PMID:14718172
- RPB9: null, homozygous diploid, systematic mutation set, YPD, strong growth defect PMID:16729036; null, homozygous diploid, systematic mutation set PMID:16879425; null, systematic mutation set PMID:19633105
- MSK1: null, systematic mutation set PMID:16598687
- IRC25: null, systematic mutation set PMID:19054128
- GSC2: null, classical genetics, mutant asci are more sensitive to ethanol treatment than wildtype PMID:17158736
- PEX22: null, systematic mutation set PMID:19054128; null, systematic mutation set PMID:19633105
- NUM1: null, systematic mutation set PMID:19054128
- ECM22: overexpression, systematic mutation set, exacerbates toxicity PMID:27693355
- AIM23: null, systematic mutation set PMID:19054128
- YJL135W: null, heterozygous diploid, systematic mutation set PMID:14718172
- TVS1: null, systematic mutation set PMID:19054128
- FMP16: null, classical genetics PMID:21437883
- FKS3 (putative 1,3-beta-D-glucan synthase): null, classical genetics, mutant asci are more sensitive to ethanol treatment than wildtype PMID:17158736
- GIM4: null, systematic mutation set PMID:16598687; null, homozygous diploid, systematic mutation set PMID:16879425; null, systematic mutation set PMID:19638689
- CDC24: overexpression, systematic mutation set, exacerbates toxicity PMID:27693355
- VMA11: null, homozygous diploid, systematic mutation set, YPD, moderate growth defect PMID:16729036; null, systematic mutation set PMID:19638689; null, systematic mutation set PMID:19633105
- SEC12: null, heterozygous diploid, systematic mutation set PMID:19633105
- ERG3: null, systematic mutation set PMID:19054128
- MMM1: null, systematic mutation set PMID:19638689
- CDS1: null, homozygous diploid, systematic mutation set PMID:16879425
- SOK2: null, systematic mutation set PMID:19054128
- COX18: null, systematic mutation set PMID:19054128
- VPS38: null, systematic mutation set PMID:19054128
- CDH1: null, systematic mutation set PMID:19633105; null, classical genetics PMID:19713762
- NBP2: null, systematic mutation set PMID:19054128
- RPL34B: null, systematic mutation set PMID:19054128
- RBK1: null, systematic mutation set PMID:19054128
- TDA6 (Tda6p): null, systematic mutation set PMID:19054128
- SSA4: null, classical genetics PMID:21437883
- RSM19: null, systematic mutation set PMID:19633105
- AIM2: null, systematic mutation set PMID:19054128
- ADD66: null, systematic mutation set PMID:19054128
- RPS25A: null, systematic mutation set PMID:19054128
- MRP49: null, systematic mutation set PMID:19054128
- SIP2: overexpression, classical genetics PMID:32571355
- POP2: null, systematic mutation set PMID:16598687
- MIP1: null, systematic mutation set PMID:19054128; null, systematic mutation set PMID:19633105
- CSL4: null, heterozygous diploid, systematic mutation set PMID:19633105
- SMI1: null, systematic mutation set PMID:16598687; null, homozygous diploid, systematic mutation set, YPD, strong growth defect PMID:16729036; null, homozygous diploid, systematic mutation set PMID:16879425; 2 more
- YJL175W: null, systematic mutation set PMID:19054128
- ABF2: null, systematic mutation set PMID:19054128
- CTK3: null, homozygous diploid, systematic mutation set PMID:16879425
- SOL4: null, classical genetics PMID:21437883
- AIP1: null, systematic mutation set PMID:19054128; null, classical genetics, pretreated with 5% (v/v) ethanol, decreased acquisition of ethanol tolerance PMID:20855568
- ERG5: null, systematic mutation set PMID:19054128
- ARC35: null, heterozygous diploid, systematic mutation set PMID:19633105
- ETP1: null, systematic mutation set PMID:19054128; null, classical genetics PMID:19416103
- YDR008C: null, homozygous diploid, systematic mutation set PMID:16879425; null, systematic mutation set PMID:19054128; null, systematic mutation set PMID:19633105
- RIM20: null, systematic mutation set PMID:19054128
- AIM29: null, heterozygous diploid, systematic mutation set PMID:14718172
- ADE12: null, systematic mutation set PMID:19054128
- ALY1: overexpression, systematic mutation set, exacerbates toxicity PMID:27693355
- TIM13: null, homozygous diploid, systematic mutation set, YPD, moderate growth defect PMID:16729036; null, systematic mutation set PMID:19638689
- YOR097C: overexpression, systematic mutation set, exacerbates toxicity PMID:27693355
- SCP160: null, systematic mutation set PMID:19054128
- INM1: overexpression, systematic mutation set, exacerbates toxicity PMID:27693355
- BEM4: null, homozygous diploid, systematic mutation set PMID:16879425; null, systematic mutation set PMID:19638689; null, systematic mutation set PMID:19633105
- MRPL38: null, systematic mutation set PMID:19054128
- TIF4632: overexpression, systematic mutation set, exacerbates toxicity PMID:27693355
- YKL053W: null, systematic mutation set PMID:19054128
- ALD6: null, systematic mutation set PMID:19054128
- GET3: null, systematic mutation set PMID:19054128
- END3 (End3p): null, systematic mutation set PMID:19633105
- AFR1: null, heterozygous diploid, systematic mutation set PMID:14718172
- GID8: null, systematic mutation set PMID:19054128
- CST6: null, homozygous diploid, systematic mutation set PMID:16879425; null, classical genetics PMID:27143390; overexpression, systematic mutation set, exacerbates toxicity PMID:27693355
- ATG21: null, systematic mutation set PMID:19054128
- HPR1 (Hpr1p): null, homozygous diploid, systematic mutation set, YPD, strong growth defect PMID:16729036; null, homozygous diploid, systematic mutation set PMID:16879425; null, systematic mutation set PMID:19638689; 1 more
- COQ2: null, systematic mutation set PMID:19054128
- UBC4: null, classical genetics PMID:19809202
- GCS1: null, homozygous diploid, systematic mutation set, YPD, strong growth defect PMID:16729036; null, systematic mutation set PMID:19054128; null, systematic mutation set PMID:19633105
- RBL2: null, systematic mutation set PMID:19054128
- MCK1: null, systematic mutation set PMID:19633105
- SIS1: null, heterozygous diploid, systematic mutation set PMID:19633105
- LOA1: null, systematic mutation set PMID:19633105
- YTA7: null, homozygous diploid, systematic mutation set, YPD, moderate growth defect PMID:16729036; null, homozygous diploid, systematic mutation set PMID:16879425; null, systematic mutation set PMID:19054128
- YBL094C: null, systematic mutation set PMID:19633105
- PET100: null, systematic mutation set PMID:19054128
- SRB5 (Srb5p): null, systematic mutation set PMID:19633105
- GYP8: null, heterozygous diploid, systematic mutation set PMID:14718172
- PIM1: null, systematic mutation set PMID:19054128
- STT4: null, heterozygous diploid, systematic mutation set PMID:14718172
- COQ4: null, systematic mutation set PMID:19054128
- YAP3: null, homozygous diploid, systematic mutation set PMID:16879425
- PTR3: null, systematic mutation set PMID:19633105
- ARO2 (bifunctional chorismate synthase/riboflavin reductase): null, systematic mutation set PMID:19054128
- PEP5: null, systematic mutation set PMID:19638689; null, systematic mutation set PMID:19633105
- HOC1: null, homozygous diploid, systematic mutation set PMID:16879425; null, systematic mutation set PMID:19054128; null, systematic mutation set PMID:19633105
- JNM1: null, homozygous diploid, systematic mutation set, YPD, moderate growth defect PMID:16729036
- FLO1: null, classical genetics PMID:19013280
- SWM2: null, systematic mutation set PMID:19054128
- YDL068W: null, systematic mutation set PMID:19054128
- ERG28: null, homozygous diploid, systematic mutation set PMID:16879425; null, systematic mutation set PMID:19638689
- GLO3: null, systematic mutation set PMID:19633105
- TRP4: null, homozygous diploid, systematic mutation set PMID:16879425; null, systematic mutation set PMID:19054128
- BNA1: null, systematic mutation set PMID:19633105
- ANK1: null, systematic mutation set PMID:19054128
- URC2: overexpression, systematic mutation set, exacerbates toxicity PMID:27693355
- RTG1: null, systematic mutation set PMID:19054128
- TRS85: null, systematic mutation set PMID:19054128
- PET494 (Pet494p): null, systematic mutation set PMID:19054128
- SNF8: null, homozygous diploid, systematic mutation set, YPD, strong growth defect PMID:16729036; null, homozygous diploid, systematic mutation set PMID:16879425; null, systematic mutation set PMID:19054128; 1 more
- MIF2 (Mif2p): overexpression, systematic mutation set, exacerbates toxicity PMID:27693355
- FHL1: null, heterozygous diploid, systematic mutation set PMID:19633105; overexpression, systematic mutation set, exacerbates toxicity PMID:27693355
- IMG1: null, systematic mutation set PMID:16598687; null, systematic mutation set PMID:19054128
- MME1: null, systematic mutation set PMID:19054128
- ATG11: null, systematic mutation set PMID:19633105
- ATG10: null, systematic mutation set PMID:19054128
- VPS28: null, homozygous diploid, systematic mutation set, YPD, strong growth defect PMID:16729036; null, homozygous diploid, systematic mutation set PMID:16879425; null, systematic mutation set PMID:19054128
- TIF4631: overexpression, systematic mutation set, exacerbates toxicity PMID:27693355
- PHO89: null, systematic mutation set PMID:19054128
- PRB1: null, classical genetics, YPD PMID:32157425
- THO2: null, homozygous diploid, systematic mutation set, YPD, strong growth defect PMID:16729036; null, systematic mutation set PMID:19638689; null, systematic mutation set PMID:19633105
- FMP49: null, systematic mutation set PMID:19638689
- MAK32: null, systematic mutation set PMID:19633105
- RPS6A: null, homozygous diploid, systematic mutation set PMID:16879425
- ATP12: null, systematic mutation set PMID:19633105
- NFI1: overexpression, systematic mutation set, exacerbates toxicity PMID:27693355
- NAM8: null, systematic mutation set PMID:19054128
- VMA22: null, systematic mutation set PMID:19633105
- TCO89: null, homozygous diploid, systematic mutation set, YPD, strong growth defect PMID:16729036; null, homozygous diploid, systematic mutation set PMID:16879425; null, systematic mutation set PMID:19054128; 1 more
- RPB4 (DNA-directed RNA polymerase II subunit RPB4): null, systematic mutation set PMID:19638689; null, systematic mutation set PMID:19633105
- SUT125: null, classical genetics, YPD PMID:33493158
- DOC1: null, systematic mutation set PMID:19633105
- SER2: null, heterozygous diploid, systematic mutation set PMID:14718172; null, classical genetics, increased sensitivity to 3% EtOH based on a reduction in growth relative to the wt strain PMID:42552870
- TRP2: null, systematic mutation set PMID:19054128
- CPR3: null, systematic mutation set PMID:19054128
- APN1: null, homozygous diploid, systematic mutation set PMID:16879425
- YDL032W: null, systematic mutation set PMID:19054128
- DST1: null, systematic mutation set PMID:19054128
- PDX3: null, systematic mutation set PMID:19633105
- FES1: null, systematic mutation set PMID:19633105
- MDM12: null, systematic mutation set PMID:19638689
- BIM1: overexpression, systematic mutation set, exacerbates toxicity PMID:27693355
- RRF1: null, systematic mutation set PMID:19054128
- SDH2: null, classical genetics PMID:17884808
- SHE9: null, systematic mutation set PMID:19054128; overexpression, systematic mutation set, exacerbates toxicity PMID:27693355
- BTS1: null, systematic mutation set PMID:19054128
- FPS1 (Fps1p): null, homozygous diploid, systematic mutation set, YPD, moderate growth defect PMID:16729036; null, homozygous diploid, systematic mutation set PMID:16879425; null, systematic mutation set PMID:19638689; 2 more
- JIP3: null, homozygous diploid, systematic mutation set PMID:16879425
- FYV6: null, homozygous diploid, systematic mutation set PMID:16879425; null, systematic mutation set PMID:19633105
- YAP1802: overexpression, systematic mutation set, exacerbates toxicity PMID:27693355
- VPS74: null, systematic mutation set PMID:19054128
- STP2: null, systematic mutation set PMID:19054128
- GUP1: null, classical genetics PMID:17042752
- LDB7 (Ldb7p): null, homozygous diploid, systematic mutation set PMID:16879425; null, systematic mutation set PMID:19054128; null, systematic mutation set PMID:19633105
- SRC1: null, systematic mutation set PMID:19054128
- CDC10: null, systematic mutation set PMID:19054128
- MRPL40 (mitochondrial 54S ribosomal protein uL24m MRPL40): null, systematic mutation set PMID:19054128
- CBS2: null, systematic mutation set PMID:19054128
- VPS4: null, homozygous diploid, systematic mutation set, YPD, moderate growth defect PMID:16729036; null, systematic mutation set PMID:19054128; null, systematic mutation set PMID:19638689; 1 more
- PEX19: null, systematic mutation set PMID:19054128; null, systematic mutation set PMID:19633105
- PEX14: null, systematic mutation set PMID:19054128; null, systematic mutation set PMID:19633105
- RSP5: unspecified, classical genetics PMID:19809202
- VMA10: null, systematic mutation set PMID:16598687; null, homozygous diploid, systematic mutation set PMID:16879425; null, systematic mutation set PMID:19638689
- YPT7: null, systematic mutation set PMID:19054128
- COQ9: null, systematic mutation set PMID:19054128
- MET13: overexpression, systematic mutation set, exacerbates toxicity PMID:27693355
- NUP42: null, systematic mutation set PMID:19054128
- BUD16: null, systematic mutation set PMID:19638689
- VID30: null, systematic mutation set PMID:19054128
- RAD6: null, systematic mutation set PMID:16598687; null, homozygous diploid, systematic mutation set PMID:16879425; null, systematic mutation set PMID:19633105; 3 more
- YIH1: null, systematic mutation set PMID:19054128
- CLC1: null, homozygous diploid, systematic mutation set, YPD, moderate growth defect PMID:16729036; null, homozygous diploid, systematic mutation set PMID:16879425
- YJL211C: null, systematic mutation set PMID:19054128; null, systematic mutation set PMID:19633105
- ROM2: null, classical genetics PMID:11523784; null, systematic mutation set PMID:16598687
- MDM10: null, systematic mutation set PMID:19638689
- YGL152C: null, systematic mutation set PMID:19054128; null, systematic mutation set PMID:19633105
- VPS36: null, systematic mutation set PMID:16598687; null, homozygous diploid, systematic mutation set, YPD, moderate growth defect PMID:16729036; null, homozygous diploid, systematic mutation set PMID:16879425; 2 more
- CIK1: null, systematic mutation set PMID:19633105
- CBP1: null, systematic mutation set PMID:19054128
- HTD2: null, systematic mutation set PMID:19054128
- ADE4: null, systematic mutation set PMID:19054128
- ZNF1: null, classical genetics PMID:34105981
- SHO1: overexpression, systematic mutation set, exacerbates toxicity PMID:27693355
- PHO85: null, systematic mutation set PMID:19633105
- VMA4: null, homozygous diploid, systematic mutation set PMID:16879425; null, systematic mutation set PMID:19633105
- PET111: null, systematic mutation set PMID:19054128
- PEX17: null, systematic mutation set PMID:19054128
- SPC110: overexpression, systematic mutation set, exacerbates toxicity PMID:27693355
- BTN2: null, classical genetics PMID:21437883
- YPL062W: null, systematic mutation set PMID:19054128
- PPM1: null, homozygous diploid, systematic mutation set PMID:16879425; null, systematic mutation set PMID:19054128; null, systematic mutation set PMID:19638689
- OAR1: null, systematic mutation set PMID:19054128; null, systematic mutation set PMID:19633105
- GCR1: null, systematic mutation set PMID:19633105
- AYR1: null, systematic mutation set PMID:19054128
- EMA17: null, systematic mutation set PMID:19054128
- AXL1: null, systematic mutation set PMID:19054128
- MET18: null, systematic mutation set PMID:19633105
- KIP3: overexpression, systematic mutation set, exacerbates toxicity PMID:27693355
- ACO1: null, systematic mutation set PMID:19054128
- VMA8: null, homozygous diploid, systematic mutation set PMID:16879425; null, systematic mutation set PMID:19638689; null, systematic mutation set PMID:19633105
- COQ10: null, systematic mutation set PMID:19054128
- SPT20: null, systematic mutation set PMID:19638689
- THP2: null, homozygous diploid, systematic mutation set, YPD, strong growth defect PMID:16729036; null, homozygous diploid, systematic mutation set PMID:16879425; null, systematic mutation set PMID:19638689; 1 more
- MBP1: null, systematic mutation set PMID:19054128; null, homozygous diploid, reduction in the ethanol stress tolerance relative to wt; growth rates in 9% ethanol are also reduce PMID:34346754
- ALG8: null, systematic mutation set PMID:19054128
- HAP5: null, systematic mutation set PMID:19054128
- DMO1: null, systematic mutation set PMID:19054128
- FMC1: null, systematic mutation set PMID:19633105
- RPN4: null, classical genetics, YPD PMID:32157425
- NKP2: null, homozygous diploid, systematic mutation set PMID:16879425
- VMA16: null, homozygous diploid, systematic mutation set PMID:16879425; null, systematic mutation set PMID:19633105
- SPO7: null, systematic mutation set PMID:19054128
- SNF7: null, homozygous diploid, systematic mutation set, YPD, moderate growth defect PMID:16729036; null, homozygous diploid, systematic mutation set PMID:16879425; null, systematic mutation set PMID:19054128; 2 more
- ATP23: null, systematic mutation set PMID:19054128
- BYE1: null, systematic mutation set PMID:19054128
- CCS1: null, systematic mutation set PMID:19054128; null, systematic mutation set PMID:19633105
- BOI2: null, systematic mutation set PMID:19054128
- FEN2: null, homozygous diploid, systematic mutation set PMID:16879425
- BNI1: null, homozygous diploid, systematic mutation set PMID:16879425; null, systematic mutation set PMID:19054128
- TRP1: null, homozygous diploid, systematic mutation set PMID:16879425; null, systematic mutation set PMID:19054128
- GDA1: null, systematic mutation set PMID:19054128
- TFB5 (TFIIH complex subunit TFB5): null, systematic mutation set PMID:19633105
- TSL1: null, classical genetics PMID:19799639
- VPS27: null, homozygous diploid, systematic mutation set, YPD, moderate growth defect PMID:16729036; null, systematic mutation set PMID:19633105
- BDP1: null, heterozygous diploid, systematic mutation set PMID:19633105
- RAS2: null, homozygous diploid, systematic mutation set, YPD, moderate growth defect PMID:16729036; null, homozygous diploid, systematic mutation set PMID:16879425; null, systematic mutation set PMID:19054128
- TYR1: null, systematic mutation set PMID:19638689
- SKY1: null, systematic mutation set PMID:19054128
- QCR6: null, systematic mutation set PMID:19054128
- STE3: null, systematic mutation set PMID:19054128; null, systematic mutation set PMID:19638689
- VPH2 (Vph2p): null, homozygous diploid, systematic mutation set PMID:16879425
- NAT2: null, heterozygous diploid, systematic mutation set PMID:19633105
- LHS1: null, homozygous diploid, systematic mutation set PMID:16879425; null, systematic mutation set PMID:19054128; null, classical genetics, impaired growth and low survival rate compared to wt PMID:34105981
- RMD8: null, systematic mutation set PMID:16598687
- SRV2: null, systematic mutation set PMID:19638689
- SWC5: null, systematic mutation set PMID:19054128
- PRP11: null, heterozygous diploid, systematic mutation set PMID:19633105
- RPT6: reduction of function, classical genetics PMID:28662109
- SLX5: null, homozygous diploid, systematic mutation set PMID:16879425
- YGL042C: null, systematic mutation set PMID:19054128
- SPI1: null, classical genetics PMID:21437883
- PEX10: null, systematic mutation set PMID:19054128; null, systematic mutation set PMID:19633105
- PEX8: null, systematic mutation set PMID:19054128; null, systematic mutation set PMID:19633105
- VPS5: null, systematic mutation set PMID:16598687
- DID4: null, homozygous diploid, systematic mutation set, YPD, moderate growth defect PMID:16729036; null, systematic mutation set PMID:19054128; null, systematic mutation set PMID:19633105
- GLC8: null, systematic mutation set PMID:19054128
- GCN4: null, systematic mutation set PMID:19054128; null, systematic mutation set PMID:19633105
- AEP1: null, systematic mutation set PMID:19054128
- YLR358C: null, systematic mutation set PMID:19633105
- VMA5: null, systematic mutation set PMID:19638689; null, systematic mutation set PMID:19633105
- MRPL27: null, systematic mutation set PMID:19054128
- TFC1: null, heterozygous diploid, systematic mutation set PMID:19633105
- YIM2: null, systematic mutation set PMID:19054128
- ETR1: null, systematic mutation set PMID:19054128
- EOS1: null, homozygous diploid, systematic mutation set PMID:16879425
- MCH5: null, systematic mutation set PMID:19633105
- BDF1: null, homozygous diploid, systematic mutation set, YPD, strong growth defect PMID:16729036; null, systematic mutation set PMID:19638689
- YOS9: null, heterozygous diploid, systematic mutation set PMID:14718172
- STF2: null, classical genetics PMID:21437883
- SGF73 (deubiquitination module subunit SGF73): null, systematic mutation set PMID:19633105
- YPS1: null, heterozygous diploid, systematic mutation set PMID:14718172
- REF2: null, systematic mutation set PMID:19633105
- AVT2: null, heterozygous diploid, systematic mutation set PMID:14718172
- FTR1: null, systematic mutation set PMID:19054128
- MAC1: null, systematic mutation set PMID:19054128
- YHI9: null, systematic mutation set PMID:19054128
- RRN10: null, systematic mutation set PMID:19633105
- PUS1: null, systematic mutation set PMID:19054128
- TRE1: null, heterozygous diploid, systematic mutation set PMID:14718172
- YPL114W: null, systematic mutation set PMID:19054128
- SFP1: null, systematic mutation set PMID:19633105
- VPS35: null, systematic mutation set PMID:19054128
- APS3: null, systematic mutation set PMID:19054128
- YET2: null, heterozygous diploid, systematic mutation set PMID:14718172
- YCR087C-A: null, systematic mutation set PMID:19054128
- MRPL49: null, systematic mutation set PMID:19054128
- YLR125W: null, systematic mutation set PMID:19054128
- YNL140C: null, systematic mutation set PMID:19054128
- YLR124W: null, heterozygous diploid, systematic mutation set PMID:14718172
- PMA1: conditional, classical genetics, permissive temperature (30°C) PMID:15104597
- MRP1: null, systematic mutation set PMID:19054128
- QRI5 (mitochondrial 37S ribosomal protein mS38 QRI5): null, systematic mutation set PMID:19638689
- TRP5: null, systematic mutation set PMID:19054128
- ATS1: null, systematic mutation set PMID:19054128
- HSP12: null, classical genetics PMID:21437883
- AIM33: null, systematic mutation set PMID:19054128
- GPB2 (Gpb2p): null, classical genetics, pretreated with 5% (v/v) ethanol, decreased acquisition of ethanol tolerance PMID:20855568; null, classical genetics, basal resistance strongly decreased relative to wildtype PMID:20855568
- MTG1: null, systematic mutation set PMID:19633105
- AGP3: null, heterozygous diploid, systematic mutation set PMID:14718172
- YNR005C: null, systematic mutation set PMID:19054128; null, systematic mutation set PMID:19633105
- OAC1: null, classical genetics, pretreated with 5% (v/v) ethanol, decreased acquisition of ethanol tolerance PMID:20855568
- DBF20: null, systematic mutation set PMID:19054128
- HAP2: null, systematic mutation set PMID:19054128; null, systematic mutation set PMID:19633105
- MSE1: null, systematic mutation set PMID:19054128
- SUT053: null, classical genetics, YPD PMID:33493158
- NOT5: null, systematic mutation set PMID:19638689
- EXG2: null, systematic mutation set PMID:19054128
- SAW1: null, systematic mutation set PMID:19054128
- PAC10: null, homozygous diploid, systematic mutation set, YPD, moderate growth defect PMID:16729036; null, homozygous diploid, systematic mutation set PMID:16879425; null, systematic mutation set PMID:19054128; 1 more
- YCR050C: null, systematic mutation set PMID:19054128
- SUT126: null, classical genetics, YPD PMID:33493158
- RRG1 (Rrg1p): null, systematic mutation set PMID:19054128; null, systematic mutation set PMID:19633105
- AIM10: null, systematic mutation set PMID:19054128
- MSM1: null, systematic mutation set PMID:19054128
- GFD2: null, systematic mutation set PMID:19633105
- MSR1: null, systematic mutation set PMID:19633105
- LEO1 (Paf1-complex subunit LEO1): null, systematic mutation set PMID:19054128
- CAP2 (F-actin-capping protein subunit beta): null, systematic mutation set PMID:19054128
- YCR049C: null, systematic mutation set PMID:19054128
- PGD1: null, systematic mutation set PMID:19633105

Parent terms: is a resistance to chemicals: decreased
